Organism: Homo sapiens
Source: miEAA, Published cell specific mature

microRNAs (11):
- hsa-miR-122-5p
- hsa-miR-6715a-3p
- hsa-miR-5589-3p
- hsa-miR-1295b-5p
- hsa-miR-5590-5p
- hsa-miR-4686
- hsa-miR-27b-3p
- hsa-miR-885-5p
- hsa-miR-23b-3p
- hsa-miR-122b-5p
- hsa-miR-5588-5p

microRNA set: Hepatocyte
